normal growth on cell wall-degrading enzymes
Schizosaccharomyces pombe, PomBase single-locus phenotype annotations

A cell phenotype observed in the vegetative growth phase of the life cycle in which vegetative cell growth is normal (i.e. indistinguishable from wild type) in a medium containing one or more enzymes that degrades cell wall polysaccharides.

Identifier: FYPO:0001192
Synonyms: normal cell population growth in presence of cell wall-degrading enzymes; normal cell population growth on cell wall-degrading enzymes; normal vegetative cell population growth on cell wall-degrading enzymes
Parent terms: is a normal vegetative cell population growth
Child terms with annotated genes: normal growth on beta-glucanase (1)

Genes whose perturbation gives this phenotype (12):
- mac1 (protein Mac1): mac1delta (deletion, cell growth assay) PMID:12206652
- pck1 (protein kinase C (PKC)-like Pck1): pck1delta (deletion, cell growth assay) PMID:14625898
- yam8 (plasma membrane stretch-activated calcium ion channel Yam8): yam8delta (deletion, cell growth assay) PMID:11016847; ehs1-1 (amino_acid_mutation, Not assayed or wild type, cell growth assay) PMID:11016847
- wis1 (mitogen-activated protein kinase kinase Wis1): wis1delta (deletion, cell growth assay) PMID:17881729
- pek1 (MAP kinase kinase Pek1): pek1-DD (amino_acid_mutation, Not assayed or wild type, cell growth assay) PMID:10365961
- mor2 (morphogenesis protein Mor2): mor2-786 (nucleotide_mutation, Not assayed or wild type, cell growth assay) PMID:12234926
- sts5 (Dis3L2-like 3'-5'-exoribonuclease): sts5-7 (unknown, Not assayed or wild type, cell growth assay) PMID:8886983; sts5delta (deletion, cell growth assay) PMID:8886983
- pck2 (protein kinase C Pck2): pck2+ (wild_type, Overexpression, cell growth assay) PMID:14625898
- sty1 (mitogen-activated protein kinase Sty1): sty1delta (deletion, cell growth assay) PMID:17881729
- int6 (translation initiation factor): int6delta (deletion, cell growth assay) PMID:11071923
- bgs4 (cell wall and secondary septum 1,6 branched 1,3-beta-glucan synthase catalytic subunit Bgs4): pbr1-8 (amino_acid_mutation, Not assayed or wild type, cell growth assay) PMID:7592316
- pap1 (DNA-binding transcription factor, oxidative stress-responsive Pap1/Caf3): pap1delta (deletion, cell growth assay) PMID:17881729

Further genes annotated to more specific terms (1):
cpc2
